microRNA set: very-low-density lipoprotein particle
Species: Homo sapiens
Database: miEAA, miRPathDB GO Cellular component mature

microRNAs (1):
- hsa-miR-135a-5p
